Cell type: Resident basal cell, Skin
Species: Homo sapiens
Database: CellMarker 2.0
Papers: A Single-Cell Transcriptomic Atlas of Human Skin Aging. Developmental cell 2020 (PMID 33238152)
Tissue: Skin
Condition: normal

Marker genes (1):
- KRT14 (keratin 14): experiment (PMID 33238152)
